Organism: Schizosaccharomyces pombe
Source: Gene Ontology annotations
Aspect: biological process
Evidence codes: EXP inferred from experiment; IMP mutant phenotype

Genes annotated directly (3):
- ryh1 (Rab family GTPase Ryh1): involved in, IMP PMID:21035342; EXP (part of cellular response to glucose stimulus) PMID:25590601
- rgp1 (protein sat1): involved in, IMP PMID:21035342
- ric1 (Rab-specific(Ryh1/Ypt6) Ric1-Rgp1 guanyl-nucleotide exchange factor subunit Ric1/Sat4): involved in, IMP PMID:21035342

GO term: positive regulation of TORC2 signaling
Any process that activates or increases the frequency, rate or extent of TORC2 signaling.
Identifier: GO:1904515
Synonyms: positive regulation of TORC2 signal transduction; up regulation of TORC2 signal transduction; up regulation of TORC2 signaling; up-regulation of TORC2 signal transduction; up-regulation of TORC2 signaling; upregulation of TORC2 signal transduction
Parent terms: is a positive regulation of TOR signaling; is a regulation of TORC2 signaling
Regulates: positively regulates TORC2 signaling
